# PD129920

Organism: Homo sapiens
Source: Probes & Drugs

Targets (7):
- TB08.26N11.790/TB927.8.2210: biochemical pActivity 4.97
- BACE1 (beta-secretase 1): cellular pActivity 3.14
- HTR3E (5-hydroxytryptamine receptor 3E): cellular pActivity 6.14
- HTR3D (5-hydroxytryptamine receptor 3D): cellular pActivity 6.14
- HTR3A (5-hydroxytryptamine receptor 3A): cellular pActivity 6.14
- HTR3B (5-hydroxytryptamine receptor 3B): cellular pActivity 6.14
- HTR3C (5-hydroxytryptamine receptor 3C): cellular pActivity 6.14
